microRNA set: NONHSAG031062
Species: Homo sapiens
Database: miEAA, NPInter mature

microRNAs (3):
- hsa-miR-491-3p
- hsa-miR-425-5p
- hsa-miR-542-3p
